Organism: Xenopus laevis
Source: Gene Ontology annotations
Aspect: molecular function
Evidence codes: IEA electronic annotation

Genes annotated directly (1):
- nudt1.S (nudix hydrolase 1 S homeolog): enables, IEA

GO term: 8-oxo-7,8-dihydroguanosine triphosphate pyrophosphatase activity
Catalysis of the reaction: 8-oxo-7,8-dihydroguanosine triphosphate (8-oxo-GTP) + H2O = 8-oxo-7,8-dihydroguanosine diphosphate (8-oxo-GDP) + phosphate. 8-oxo-7,8-dihydroguanosine triphosphate (8-oxo-GTP) is the oxidised form of the free guanine nucleotide and can act as a potent mutagenic substrate for transcription.
Identifier: GO:0008413
Synonyms: 7,8-dihydro-8-oxoguanine-triphosphatase activity; 8-oxo-7,8-dihydroguanine triphosphatase activity; 8-oxo-7,8-dihydroguanosine triphosphatase activity; 8-oxo-GTPase activity
Parent terms: is a nucleoside triphosphate diphosphatase activity
